GO term: carbonate dehydratase activity
Species: Escherichia coli K-12
Database: Gene Ontology annotations
Description: Catalysis of the reaction: hydrogencarbonate + H+ = CO2 + H2O.
Identifier: GO:0004089
Synonyms: carbonic anhydrase activity
Parent terms: is a hydro-lyase activity
Aspect: molecular function
Evidence codes: IDA direct assay; IEA electronic annotation; TAS traceable author statement

Genes annotated directly (2):
- can (carbonic anhydrase 2): enables, IDA PMID:11316870; TAS PMID:12784642; IEA
- cynT (carbonic anhydrase 1): enables, IDA PMID:1740425; IEA
